# Bifid Nose

Organism: Homo sapiens
Source: Harmonizome dataset DisGeNET Gene-Disease Associations
Set type: disease
Association: gene-disease associations curated from genetic association studies
Measurement: genetic association by data aggregation from genome-wide association and other genetic association studies

Visually assessable vertical indentation, cleft, or depression of the nasal bridge, ridge and tip. (Human Phenotype Ontology, HP_0011803)

Genes (9):
- NF1 (neurofibromin 1)
- ZSWIM6 (zinc finger SWIM-type containing 6)
- ALX4 (ALX homeobox 4)
- ALX3 (ALX homeobox 3)
- HYLS1 (HYLS1 centriolar and ciliogenesis associated)
- ALX1 (ALX homeobox 1)
- TBX4 (T-box transcription factor 4)
- ZIC2 (Zic family zinc finger 2)
- FREM1 (FRAS1 related extracellular matrix 1)

Link: https://www.disgenet.org/browser/0/1/0/C0221363
